microRNA set: positive regulation of voltage-gated calcium channel activity (GO:1901387)
Species: Homo sapiens
Database: miEAA, GO Annotations indirect mature

microRNAs (168):
hsa-miR-6501-5p, hsa-miR-372-3p, hsa-miR-3192-3p, hsa-miR-3650, hsa-miR-181a-5p, hsa-miR-1910-3p, hsa-miR-8057, hsa-miR-10b-5p, hsa-miR-8055, hsa-miR-520a-3p, hsa-miR-4505, hsa-miR-4755-5p, hsa-miR-6734-3p, hsa-miR-30c-5p, hsa-miR-302d-3p, hsa-miR-5196-5p, hsa-miR-302e, hsa-miR-302a-3p, hsa-miR-5699-5p, hsa-miR-4493, hsa-miR-34a-5p, hsa-miR-3189-5p, hsa-miR-4680-5p, hsa-miR-1267, hsa-miR-17-5p,
hsa-miR-519e-5p, hsa-miR-651-3p, hsa-miR-4284, hsa-miR-6511a-5p, hsa-miR-122-5p, hsa-miR-6769a-3p, hsa-miR-578, hsa-miR-519d-3p, hsa-miR-520c-3p, hsa-miR-6818-5p, hsa-miR-5093, hsa-miR-3127-3p, hsa-miR-7977, hsa-miR-6086, hsa-miR-6514-3p, hsa-miR-204-5p, hsa-miR-512-3p, hsa-miR-4704-5p, hsa-miR-26b-5p, hsa-miR-30e-5p, hsa-miR-764, hsa-miR-6828-5p, hsa-miR-30a-5p, hsa-miR-675-5p, hsa-miR-6770-5p,
hsa-miR-504-3p, hsa-miR-1253, hsa-miR-526b-3p, hsa-miR-548as-3p, hsa-miR-5588-3p, hsa-miR-4746-3p, hsa-miR-214-5p, hsa-miR-5001-5p, hsa-miR-6811-3p, hsa-miR-520d-3p, hsa-miR-548h-3p, hsa-miR-29a-5p, hsa-miR-4790-3p, hsa-miR-4480, hsa-miR-6756-3p, hsa-miR-181a-2-3p, hsa-miR-409-3p, hsa-miR-211-5p, hsa-miR-4466, hsa-miR-377-5p, hsa-miR-1827, hsa-miR-93-5p, hsa-miR-298, hsa-miR-4714-3p, hsa-miR-4423-5p,
hsa-miR-378a-5p, hsa-miR-5189-3p, hsa-miR-6763-3p, hsa-miR-383-3p, hsa-miR-5692a, hsa-miR-6752-3p, hsa-miR-129-5p, hsa-miR-6126, hsa-miR-5698, hsa-miR-106a-5p, hsa-miR-185-3p, hsa-miR-4762-3p, hsa-miR-30d-5p, hsa-miR-629-3p, hsa-miR-4258, hsa-miR-5587-3p, hsa-miR-4294, hsa-miR-186-3p, hsa-miR-656-3p, hsa-miR-3185, hsa-miR-762, hsa-miR-520g-3p, hsa-miR-6509-3p, hsa-miR-24-3p, hsa-miR-204-3p,
hsa-miR-33a-3p, hsa-miR-520h, hsa-miR-4707-5p, hsa-miR-1224-3p, hsa-miR-4498, hsa-miR-548bb-3p, hsa-miR-6821-3p, hsa-miR-335-5p, hsa-miR-623, hsa-miR-605-3p, hsa-miR-302b-3p, hsa-miR-5006-3p, hsa-miR-875-3p, hsa-miR-30b-5p, hsa-miR-324-3p, hsa-miR-183-5p, hsa-miR-1913, hsa-miR-203b-3p, hsa-miR-369-3p, hsa-miR-7113-3p, hsa-miR-655-5p, hsa-miR-367-5p, hsa-miR-4747-5p, hsa-miR-3691-3p, hsa-miR-1178-3p,
hsa-miR-302c-3p, hsa-miR-125a-3p, hsa-miR-520e-3p, hsa-miR-4492, hsa-miR-6790-3p, hsa-miR-6851-3p, hsa-miR-6758-3p, hsa-miR-3920, hsa-miR-4502, hsa-miR-6830-3p, hsa-miR-145-5p, hsa-miR-548d-3p, hsa-miR-340-5p, hsa-miR-18a-3p, hsa-miR-6778-3p, hsa-miR-4758-3p, hsa-miR-532-3p, hsa-miR-376a-3p, hsa-miR-9-3p, hsa-miR-6847-3p, hsa-miR-143-5p, hsa-miR-3163, hsa-miR-515-5p, hsa-miR-4646-5p, hsa-miR-373-3p,
hsa-miR-6812-3p, hsa-miR-4649-3p, hsa-miR-3934-5p, hsa-miR-5787, hsa-miR-20a-5p, hsa-miR-20b-5p, hsa-miR-106b-5p, hsa-miR-548z, hsa-miR-7158-3p, hsa-miR-6832-3p, hsa-miR-7106-3p, hsa-miR-3922-5p, hsa-miR-548ac, hsa-miR-150-5p, hsa-miR-520b-3p, hsa-miR-6729-3p, hsa-miR-744-3p, hsa-miR-580-3p
